Set: Malakoplakia
Species: Homo sapiens
Database: Enrichr library Rare Diseases AutoRIF Gene Lists
Set type: genes associated with a disease
Resource: https://amp.pharm.mssm.edu/geneshot/

Genes (29):
AFM AGA APP BAD BCR CD1A CD4 CD68 CRP CYP27B1 GAL GAN ITCH KY MAL MARCO NODAL OAT PGM1 PKD2 PKHD1 PLAT POLE POR PREP
SARAF SRI UBC XG
